Organism: Homo sapiens
Source: Harmonizome dataset CCLE Cell Line Gene CNV Profiles
Set type: cell line
Association: gene-cell line associations by copy number variation of gene across cell lines
Measurement: copy number variation by microarray

High copy number (1441):
GTF2IRD1P1, PHF20, RABGEF1, SBDS, CNBD2, ADAMTS17, TMEM248, SCAND1, TEX44, LOC493754, LINC00174, RPL30, SNORA72, LAPTM4B, RIDA, TSHZ2, ERICH5, MATN2, SRC, STAG3L4, PMS2P4, SPIRE2, LOC100287792, NNAT, BLCAP,
LINC00489, IGDCC3, MIR1272, RBPMS2, PIF1, PLEKHO2, PDCD7, UBAP1L, CLPX, KBTBD13, SPG21, ANKDD1A, MTFMT, RASL12, SLC51B, CILP, LOC339568, FER1L4, SPAG4, ROMO1, CPNE1, NFS1, ERGIC3, RBM12, RBM39,
FANCA, MAFB, SACK1D, DHX35, PPP1R16B, SLC32A1, ACTR5, KCTD7, GDF5, PARP16, KIAA1755, LBP, BPI, TGM2, VSTM2L, TTI1, RPRD1B, TOP1, ARHGAP40, ADIG, RPN2, MANBAL, GHRH, CTNNBL1, SNORA71C,
SNORA71B, SNORA71A, SNORA71E, SNORA60, SNHG17, SNHG11, SNORA71D, RALGAPB, PPIB, SNX22, IGDCC4, POP1, SNX1, LOC145837, RPLP1, KIF23, MIR629, TLE3, LINC00593, MIR4511, EWSAT1, PAQR5, REC114, TBC1D21, NPTN,
INSYN1, CD276, LOXL1-AS1, LOXL1, STOML1, GLCE, ZNF876P, SH3GL3, MIR548AP, EFL1P1, OAZ2, PCLAF, TRIP4, ZNF609, LHPP, DNM1P41, TUBB3, MC1R, AFG3L1P, CENPBD1P, TCF25, URAHP, GAS8-AS1, PRDM7, DBNDD1,
LARP6, THAP10, GOLGA6L4, SNAR-I, SPDYE7P, UQCC1, CEP250, C20orf173, LOC440300, GOLGA2P7, NSUN5P2, POM121, UBE2Q2P16, GOLGA6L5P, NMB, NR2E3, LINC00933, WDR73, ZSCAN2, SCAND2P, SEC11A, ZNF592, MLXIPL, TBL2, BCL7B,
MIR3914-1, MIR3914-2, FZD9, FKBP6, BAZ1B, STAG3L3, NCF1B, TRIM50, GTF2IRD2P1, NSUN5, CSNK1G1, GOLGA6A, NEIL1, MIR631, MAN2C1, GOLGA6D, GOLGA6C, PRMT2IP, COMMD4, IMP3, CT62, LRRC49, SENP8, CELF6, PKM,
GRAMD2A, PARP6, PIGG, ZNF721, ZNF141, LINC01085, SLC24A1, INTS14, DENND4A, PPCDC, SCAMP5, ZNF518B, UBL7, UBL7-DT, CLNK, SEMA7A, LOC729739, CYP11A1, RNF212, IDUA, TMEM175, GAK, DGKQ, QDPR, CLRN2,
NCAPG, DCAF16, MED28, EDC3, CLK3, FAM184B, SNORD16, RPL4, SNORD18A, SNORD18C, SNORD18B, SNAPC5, SCARNA14, DIS3L, TIPIN, MAP2K1, HCN4, ADPGK-AS1, RAB11A, HEXA-AS1, ANP32A-IT1, MIR4312, HIGD2B, MIR630, SPESP1,
NEO1, CORO2B, TMEM202, ARID3B, LINC01097, LINC01096, NKX3-2, ARIH1, MIR5091, ADPGK, BBS4, VPS13B, MYO9A, ZBED11, CD38, BST1, FBXL5, LOC283731, ISLR2, TAPT1, FGFBP2, FGFBP1, TAPT1-AS1, ISLR, STRA6,
CC2D2A, DEF8, GALNT17, ZNF595, FEM1B, ITGA11, FLJ36777, GRPEL1, TADA2B, LOC100129931, CFAP184, MIR4798, MIR4454, SCAMP2, FAM219B, MPI, COX5A, RPP25, UBE2Q2P1, TBC1D14, LOC650293, HMX1, CYP1A1, LMAN1L, CYP1A2,
ULK3, CPLX3, MIR4513, CSK, ZNF732, HACD3, SBDSP1, ZNF718, KCNS2, SNUPN, PTPN9, SIN3A, C1QTNF7, RCN2, HEXA, C15orf61, IQCH-AS1, IQCH, MIR4311, MEGF11, MYL5, SLC49A3, ATP5ME, DPP8, HSP90AB2P,
PDZRN4, SELENOS, LOC100507472, SNRPA1, CCDC33, PLS3, AFAP1-AS1, PCGF3, SLC26A1, FGFRL1, SNORD115-1, SNORD115-20, SNORD115-23, SNORD115-22, SNORD115-25, SNORD115-24, SNORD115-26, SNORD115-28, SNORD115-37, SNORD115-33, SNORD115-30, PWAR4, SNORD115-34, SNORD115-35, SNORD115-38,
SNORD115-39, SNORD115-14, SNORD115-16, SNORD115-17, SNORD115-27, SNORD115-18, SNORD115-19, SNORD115-13, PSAPL1, LCORL, GOLGA6B, ANP32A, BOD1L1, AAGAB, RAB28, SMAD3, SMAD6, LOC285484, WFS1, JAKMIP1, MIR378D1, MIR572, HS3ST1, DRC4, SKOR1,
CALML4, CLN6, HTRA3, SH3TC1, SMIM20, GOLGA6L6, AFAP1, LRRK1, CHSY1, GOLGA8CP, CPEB2, CPEB2-DT, MIR4275, TBC1D19, STIM2, CCKAR, ATF7IP, RBPJ, LGI2, SEPSECS, SEPSECS-DT, CCDC149, PI4K2B, SEL1L3, PIAS1,
BNC1, ZWILCH, LCTL, DHX15, MIR573, PPARGC1A, MRFAP1L1, BLOC1S4, S100P, SNORD115-2, ARMC5, ZNF843, COX6A2, ITGAD, TGFB1I1, SLC5A2, ITGAX, ITGAM, BCKDK, PYDC1, AHSP, CLUHP3, YBX3P1, PRSS8, PYCARD,
FUS, PRSS36, KAT8, NIPAL2, TRIM72, PDE6B, RUSF1, KRABD5, ZNF267, ANAPC4, SLC34A2, ZCCHC4, ASL, CRCP, PWAR1, SNORD116-5, SNORD116-7, SNORD116-8, SNORD116-2, SNORD116-6, SNORD116-25, SNORD116-27, SNORD116-21, SNORD116-10, SNORD116-12,
SNORD116-24, SNORD116-26, SNORD116-22, SNORD116-23, SNORD116-28, SNHG14, SNORD116-4, SNORD116-1, SNORD116-20, SNORD116-29, SNORD116-19, SNORD116-18, SNORD116-11, SNORD116-13, SNORD116-15, SNORD116-14, SNORD116-17, SNORD116-16, SNORD64, SNORD107, SNORD108, PWARSN, PWAR5, SNORD116-9, SNORD116-3,
SNORD115-21, SNORD115-31, SNORD115-15, SNORD115-32, GPR78, TRMT44, ACOX3, LINC01587, LAP3, EVC, EVC2, LOC100505912, MIR4274, OSR2, EHD3, XDH, STK3, NLRC4, YIPF4, SLC30A6, KCNIP4-IT1, RORA, AUTS2, ADGRA3, ALDH1A3,
MAP2K5, DSN1, SNORA22, CCT6A2P, MTCL2, GBA3, LDB2, CNTN1, LINC01005, TRMT61B, PPP1CB, SPDYA, ARRDC4, ABLIM2, GUSB, SLC6A10P, VKORC1L1, FOSL2, DNMT3A, MIR1301, MAN2B2, MRFAP1, DPY30, SPAST, LYAR,
TMEM128, ZBTB49, NSG1, DTNB, STX18, CYTL1, MSX1, STX18-AS1, PPP2R2C, YWHAEP1, ZNF680, LOC641746, ZNF107, H2AJ, H4C16, WBP11, GUCY2C, PLBD1, UACA, SOD3, ZNF727, LOC93622, TRRAP, RAB5IF, SLA2,
TGIF2-RAB5IF, TGIF2, MYL9, NDRG3, TM2D3, MIR4765, MATN1, MATN1-AS1, ZNF679, ABCA11P, CAPN14, GALNT14, MIR4420, LAPTM5, LOC100505716, MIR548D1, MIR548AA1, LOC100129917, PACRGL, TPST1, ZNF735, SNURF, SRD5A2, ZNF138, ZNF117,
CPZ, ZNF273, ERV3-1, CCT6A3P, NDN, ASB7, LINS1, PLB1, CRMP1, LOC100271832, TTC27, SLIT2-IT1, ZNF736, INTS4P2, SPATA41, LOC441242, PROM1, PCARE, SLC35F6, CENPA, RNF4, CFAP99, CIB4, CIMIP2C, KCNK3,
HERC2P3, ASXL2, LOC283683, OTOF, CYFIP1, TUBGCP5, LOC100133461, ADRA2C, POMC, NIPA1, PCSK6, OTOP1, CAPN13, ART4, C12orf60, SMCO3, LRPAP1, HGFAC, TRIM54, MPV17, SLC30A3, UCN, DNAJC5G, LINC00955, ZNF92,
KIAA0232, FAM86EP, TARS3, PRR30, PREB, ABHD1, CGREF1, TCF23, OST4, MXD4, HAUS3, MIR4800, EMILIN1, KHK, ZFYVE28, AGBL5, TMEM214, MAPRE3, SLC5A6, ATRAID, DPYSL5, CAD, CTBP1-DT, LOC100130872, CTBP1,
TMED11P, NPAP1, MAGEL2, TYW1B, CERS3, SORCS2, GOLGA8DP, AAR2, LOC646214, GOLGA6L1, EIF2B4, GTF3C2-AS1, LINC00486, CLIP4, TOGARAM2, KIF3C, LOC100287704, NIPA2, PWRN1, SLC75A1, SRSF7, NOP14-AS1, NOP14, ADD1, GALM,
HTT-AS, SELENOI, DRC1, GRK4, TSPAN7, CXADRP2, PTPRO, RERG, MGP, PDE6H, ERP27, ARHGDIB, GTF3C2, TNIP2, EPB41L1, NORAD, DOK7, C2orf80, WHAMMP3, SNORD115-8, SNORD115-7, SNORD115-6, SNORD115-4, SNORD115-3, MIR4263,
MIR218-1, CALN1, MIR4714, CPLX1, UVSSA, SPON2, PWRN2, CENPO, PTRHD1, DNAJC27, ZNF733P, EFR3B, ADCY3, SLC2A9, WDFY3, BABAM2-AS1, CCDC121, RBKS, MRPL33, SPATA31H1, ZNF512, RAB10, HADHA, PML, GPN1,
SUPT7L, SLC4A1AP, HADHB, ADGRF3, HTT, MSANTD1, LYSMD4, DNM1P46, SH3BP2, LRRC28, TTC23, SYNM, FAM193A, MKRN3, MIR4508, DLGAP4, SNORD92, MEF2A, SNORD115-5, SNORD115-9, SNORD115-12, SNORD115-10, SNORD115-43, SNORD115-29, SNORD115-36,
SNORD115-11, FAM169BP, CRIPAK, PGPEP1L, MAEA, GOLGA8S, SNRPN, MIR558, KRTCAP3, FNDC4, NRBP1, GCKR, IFT172, SNORD53, TP53TG3D, DNAJC27-AS1, LBH, NCOA1, YPEL5, PCDH7, SNX17, BABAM2, GAREM2, EDF1, MAMDC4,
PHPT1, ASPNAT, MIR3138, SNORD109A, SNORD109B, LETM1, RGS12, POLN, LOC541473, ADAMTSL3, IGF1R, ZNF513, FTH1P3, PPM1G, ENTPD6, TMEM129, SLBP, FAM53A, FAM228A, LTBP1, DRAP1, C11orf68, BIRC6, MATN3, TRAF2,
MIR4479, C8G, LCN12, FBXW5, KLHL29, AJM1, MIR4292, LCNL1, CLIC3, PTGDS, PAXX, NICOL1, NELFA, MIR943, SCARNA22, WDR1, DRD5, ATAD2B, TP53I3, FKBP1B, SF3B6, WDCP, MFSD2B, UBXN2A, MIR548I2,
PYGB, ITSN2, ALLC, TMTC1, MYT1L-AS1, VSX1, PFN4, FAM228B, ACSS1, LOC284798, NBEAP1, RNASEH1-DT, RPS7, COLEC11, CST7, APMAP, CHEK2P2, TSGA10IP, LCN15, CCDC183, CCDC183-AS1, TMEM141, RABL6, ENTPD2, MAN1B1-DT,
LINC02908, FUT7, UAP1L1, NPDC1, ABCA2, SAPCD2, LRP4-AS1, MGST1, LRP4, NCOR1P1, RNASEH1, ADI1, TRAPPC12, SNORD67, ALG10, ENOPH1, HNRNPDL, HNRNPD, SMURF1, WDR43, MYT1L, MIR602, EHMT1, LCLAT1, MIR5582,
STRAP, NSD2, LMO3, MIR663A, MIR663AHG, ENTPD8, NSMF, NOXA1, FZD1, SYT10, CDK14, TMEM130, MIR3609, GTF2F2, OVCH1, NANP, FGFR3, TACC3, ZMYND19, ARRDC1-AS1, ARRDC1, FAM182B, EPS8, ABHD12, STK32B,
TMEM250, SKP1P2, KCNT1, LCN9, SOHLH1, GLT6D1, LINC01502, NACC2, TYW1, CKAP5, CAMSAP1, MIR3654, LOC642423, EIF6, SACK1C, MMP24, DERA, CHST4, ZNF19, ZNF337, TAT, ARFGAP2, PACSIN3, GOLGA8IP, PMFBP1,
DPH7, HARBI1, MRPL41, RERGL, MARVELD3, ZNF821, IST1, ATXN1L, SNORA70D, PHLPP2, DHODH, PKD1L3, SNORD71, AP1G1, UBAC1, MAP1LC3A, MIR644A, DYNLRB1, PROCR, EDEM2, MTERF1, AKAP9, CYP51A1, LRRD1, MGC16142,
RBM48, CTNND2, GATAD1, ANKIB1, KRIT1, PEX1, ERGIC2, FAR2, NINL, HMGB3P1, MAP1LC3B, TP53INP2, ZNF23, C16orf95, SLC39A13, RAPSN, PSMC3, CELF1, PTHLH, MTCH2, ATG13, SPI1, FBXO31, MYBPC3, MADD,
DDB2, NR1H3, ACP2, HP, HPR, ZNF408, TXNL4B, SP140L, ACSS2, DHX38, SNTB2, MYH7B, MIR499A, MIR499B, CSTPP1, GSS, AMBRA1, F2, MIR3974, PNPLA7, LOC400548, CIBAR2, LINC00311, LOC727710, MIR5093,
NCOA6, SLIT2, BANP, UTP4, PIGU, MIR140, ARHGAP1, PTPMT1, KBTBD4, FAM180B, NDUFS3, C1QTNF4, AGBL2, KLHDC4, FNBP4, CCDC91, SLC7A5, JPH3, CA5A, VPS4A, TMED6, NIP7, COG8, PDF, WDR35,
MIR5189, ZFPM1, MIR3182, TERF2, ZDHHC7, DHRS4L2, LOC645513, PARGP1, PARG, CYB5B, FBXL9P, TMEM208, KIAA0513, GGT7, CYBA, IL17C, MVD, TRPC4AP, EIPR1, ITCH, FAM133B, AP1G2, JPH4, DHRS4-AS1, DHRS2,
KLRC3, NUP160, LOC100287036, ZCCHC14, ENKD1, C16orf86, GFOD2, ZNF469, FOLH1, ZFP90, SLC12A4, DPEP3, DDX28, DPEP2, CTRL, MIR1538, CDH3, ZFHX3, CRISPLD2, CDK6, WWP2, HSF4, MATCAP1, NOL3, FBXL8,
EXOC3L1, TRADD, B3GNT9, ELMO3, E2F4, MIR328, CES4A, PHAF1, COX4I1, CLMB, MIR1910, GINS2, FOXF1, CES2, GSE1, FENDRR, CHTF8, NQO1, NOB1, HAS3, CES3, PDP2, CA7, CIAO2B, RNF166,
CDH16, RRAD, SNAI3, SNAI3-AS1, ZFHX2, THTPA, SYCE1L, HSBP1, PABPN1L, TRAPPC2L, MIR4722, COTL1, CTU2, MTHFSD, FOXL1, FOXC2, FLJ30679, KLHL36, CDT1, APRT, GALNS, CEBPE, C14orf119, AGRP, RIPOR1,
HSD17B2, ACD, PARD6A, TRIM64C, CARMIL2, TANGO6, CTCF, NFAT5, HSDL1, DNAAF1, CDH1, DUS2, OSGIN1, THAP11, EDC4, NRN1L, NUTF2, PSKH1, PSMB10, LCAT, CENPT, TSNAXIP1, LOC100129617, SLCO1B3, LOC100506172,
USP10, DHRS4, HCCAT5, TRIM49B, SLC2A13, SLC7A6OS, PLA2G15, SMPD3, SLC7A6, NFATC3, PRMT7, ESRP2, TRIM51G, CBFB, EMC8, FHOD1, SLC9A5, PLEKHG4, PIEZO1, LOC146513, MIR208B, LINC00917, KIF21A, LRRK2, NAE1,
NRL, CPNE6, CARMIL3, FITM1, DCAF11, EMC9, PSME2, PSME1, PCK2, MEAK7, DHRS4L1, CDH5, LINC00920, REREP3, DAD1, CDH24, SLC7A8, REM2, ACIN1, MIR4707, RBM23, C14orf93, HAUS4, PRMT5, AJUBA,
PSMB5, PSMB11, FGD4, HSD11B2, YARS2, WFDC1, KCNG4, SDR42E1, LOC400558, LINC00304, ACSF3, TAF1C, MBTPS1, ADAD2, NECAB2, CBFA2T3, RANBP10, PSMD7, ABHD4, CACNA1B, MPHOSPH6, SLC7A7, LRP10, OXA1L, MLYCD,
NGDN, REDIC1, RNF31, ABCD2, CHMP4A, REC8, TM9SF1, IPO4, TSSK4, MDP1, IRF9, NEDD8, NEDD8-MDP1, GMPR2, TINF2, GINS1, ITPK1-AS1, MMP14, CAPZA3, MRPL52, PLCZ1, TK2, TGM1, SPATA2L, MIR208A,
CMTM2, CMTM3, CKLF, CMTM1, CKLF-CMTM1, MIR4719, H3-5, BEAN1, KCTD19, PTPRJ, ATP2C2, PSMG3, TFAMP1, PSMG3-AS1, SLC22A31, CDH15, GOLT1B, SPX, RECQL, DNM1L, TPPP3, PKP2, ZDHHC1, ATP6V0D1, CMA1,
OR4N3P, GABARAPL2, ADAT1, SLC38A8, ZNF778, TMEM170A, GLG1, FCSK, CHST6, CDH11, MIR339, SPATA33, CHMP1A, CDK10, LINC00922, MTSS2, BCL2L2, PPP1R3E, PABPN1, BCL2L2-PABPN1, SLC22A17, IL25, CMTM5, EFS, LOC100134868,
MYH6, CBLN3, KHNYN, SDR39U1, NYNRIN, RIPK3, NFATC4, ADCY4, RABGGTA, LTB4R, NOP9, CIDEB, LTB4R2, DHRS1, CLEC18A, ITPK1, MIR4720, NUTM2A-AS1, MICALL2, MYH7, IRF8, SLCO1B7, GAN, RESF1, CTSG,
GZMH, GZMB, INTS1, TERF2IP, KARS1, MAFK, TMEM184A, CTRB2, MAF, PYROXD1, RDX, TERB1, LRRC36, MRM2, NUDT1, NUDT7, DPEP1, SNX8, ETFBKMT, AMN1, DDX19A, ST3GAL2, GPR146, GPER1, VAC14-AS1,
IL34, SNORD68, SPG7, AEBP2, VAC14, CPNE7, ELFN1, HOMEZ, BICD1, FAM182A, RPL13, MIR4655, CENPN, ATMIN, C16orf46, GCSH, ADAMTS18, VPS9D1-AS1, VPS9D1, EIF3B, ARPC5L, RPL35, KLHL42, ZFP1, LOC440040,
CHST12, LDHD, PDE3A, RFWD3, ZFAND2A, MLKL, FA2H, WDR59, BCO1, SLCO1C1, FLJ44511, PDGFA, ZNRF1, LOC100506393, UNCX, LDHB, GYS2, SLCO1B1, CMC2, CMTM4, DYNC1LI2, IAPP, DYNLRB2, LOC100506083, DENND5B-AS1,
WDR38, PLCG2, COMMD8, AARS1, PHKB, DDX19B, PIK3C2G, ANKRD11, STXBP6, ZNF276, GET4, ADAP1, SUN1, LOC442497, FOXL3-OT1, CTRB1, DNAAF5, EXOSC6, MAD1L1, PRKAR1B, SLCO1A2, CDH13, CFDP1, FAM20C, KCNJ8,
PKD1L2, BCAR1, ALK, CLEC3A, ATP10D, SORD, MANSC4, MRPS35, REP15, ABCC9, CHLSN, CYP2W1, COX19, PLEKHA5, CMAS, LINC00941, FAM174B, VAT1L, C12orf71, MIR1972-2, MIR1972-1, IPO8, CAPRIN2, DENND5B, CNTNAP4,
FLJ13224, SINHCAF, SMG1P7, MIR875, MIR599, LOC100507217, ZC3H18, CNGA1, NIPAL1, TXK, ST8SIA1, MON1B, C15orf32, ST8SIA2, RGMA, LINC00930

Low copy number (1127):
SAFB LINC00857 NRG3 SLIT1 WDR41 OR4N4 TCAF2 ADGRL3 USP7 CMTR2 OR4M2 MLLT3 CCDC90B CASD1 COL1A2 NOBOX FLRT1 OR2A25 OR2A2 OR2A12 OR2A5 OR2A14 MRPS33 PRSS37 OR9A4
CLEC5A NDUFB2 NDUFB2-AS1 ADCK2 KDM7A-DT CLEC2L KLRG2 FMC1 KDM7A GJC3 TRIM4 OR2AE1 MKRN1 IFT56 ZC3HAV1L TMEM213 LOC100129148 LUC7L2 FMC1-LUC7L2 ZC3HAV1 TRIM24 SVOPL ZNF3 ZKSCAN1 ZSCAN21
AZGP1P1 AZGP1 OR5AK2 OR5AK4P CYP3A5 CYP3A7 CYP3A7-CYP3A51P MIR5692C2 CYP3A43 CYP3A4 ARHGEF34P OR2A7 MIR490 MIR4468 AKR1D1 SYT9 EPO MIR4473 GPC2 PVRIG GNB2 GIGYF1 POP7 PILRA PILRB
TRAPPC14 GAL3ST4 CASTOR3P STAG3 MIR4658 LAMTOR4 SPACDR MEPCE PPP1R35 TSC22D4 NYAP1 ZCWPW1 SPDYE3 PMS2P1 TFR2 PCOLCE MOSPD3 ACTL6B UFSP1 SRRT TRIP6 EPHB4 SLC12A9 RSPO4 PLOD3
FIS1 ZNHIT1 MOGAT3 CLDN15 VGF AP1S1 NAT16 SERPINE1 ACHE MIR4653 MUC12 TRIM56 MUC17 PSMC2 SLC26A5 PMPCB DNAJC2 BLNK ACSM6 ENTPD1 CC2D2B LCOR DPY19L2P4 OPALIN TAS2R38
SRI CCNJ SLC25A40 DBF4 STEAP4 PDYN LOC100289473 TEX47 SIRPG UBN2 MOXD2P PRSS58 MACROD1 FAM131B ZYX OR6V1 SOFU1 OR6W1P KEL TRPV5 TAS2R41 TAS2R60 OR9A2 EPHB6 TAS2R40
EPHA1 TMEM139 CASP2 GSTK1 CLCN1 ARHGEF5 SAP25 LRCH4 PCOLCE-AS1 FBXO24 KIAA1549 TAS2R4 TAS2R5 TAS2R3 SSBP1 WEE2 DENND11 WEE2-AS1 LHFPL3 DENND2A SLC37A3 OR8H2 OR8I2 OR5AS1 OR8J3
OR8K5 ATP6V0A4 OR8H3 OR5F1 OR7E5P OR5L2 OR10AG1 OR5D18 TRIM51 OR5D16 LRRC55 APLNR COPS6 CNPY4 MBLAC1 OR5M1 OR5AP2 OR5AR1 OR9G1 OR9G9 OR9G4 MIR5707 MIR595 PODXL CYREN
TMEM140 TMEM60 PHTF2 CALD1 AKR1B1 MTPN LUZP6 BPGM FAM180A AKR1B10 AKR1B15 STRA8 STEAP1 LOC100130880 CREB3L2 DOCK4 LOC728743 RARRES2 REPIN1 LINC00996 ZNF775 LRRC61 ZBED10P GIMAP8 GIMAP7
GIMAP4 GIMAP6 GIMAP1 GIMAP5 TMEM176A TMEM176B GIMAP1-GIMAP5 GIMAP2 KCNH2 ABCB8 ASIC3 TMUB1 TCTN3 DNTT MIR3157 ZNF518A CLDN12 FLJ40288 MED26 AGFG2 GRM3 TMEM243 TP53TG1 ABCB4 CROT
ABCB1 ORC5 RUNDC3B SIRPA KRABD3 ZNF467 SSPOP ZNF783 ZNF212 ZNF746 ZNF777 ZNF786 ZNF425 ZNF398 LOC93432 OOSP2 MS4A3 MS4A6A ACTR3C NDUFB8 HIF1AN WNT8B SEC31B OR6B1 SLF2
TRPV6 KAZALD1 TWNK MRPL43 SFXN3 MIR608 PDZD7 LZTS2 SEMA4G KCNIP2-AS1 KCNIP2 HPS6 MIR3158-1 MIR3158-2 OGA FGF8 NPM3 POLL FBXW4 DPCD LBX1-AS1 LBX1 LINC00689 TLX1NB TLX1
VPS37D METTL27 CLDN4 CLDN3 ABHD11 BICDL3P TMEM270 AGK SORBS1 TAF6 OR5D13 OR5D14 OR5L1 OR5J2 OR5I1 OR5W2 PRG2 PRG3 SSRP1 CNOT12 P2RX3 OR5M10 OR5M11 OR5T2 OR5T3
CNPY1 SHH INSIG1 PAXIP1-DT HTR5A-AS1 MIR4482 GSTO1 MIR609 MIR936 COL17A1 SFR1 SLK LIMK1 ELN LAT2 EIF4H GTF2IRD1 MIR590 CFAP58 MYL10 SNORA12 CHUK BLOC1S2 CWF19L1 OLMALINC
SCD SPEF1 CENPB EN2 PTN STIP1 WDR91 KLHDC10 CPA2 SSMEM1 TMEM209 AGBL3 STMP1 SLC35B4 MAGI2-AS2 CPA1 MIR335 MEST CEP41 MESTIT1 KLF14 CPA5 TSGA13 COPG2 MIR29A
MIR29B1 STEAP2 UBL4A MIR3907 CRYGN WDR86-AS1 GBX1 WDR86 RHEB MIR671 ASB10 ABCF2 SMARCD3 CHPF2 OR8U3 OR8J1 OR8U1 OR8H1 OR8K3 OR5M8 OR5M9 OR5M3 OR5T1 OR8K1 ESYT2
PRKAG2-AS1 LINC01003 FABP5P3 FGL2 PMS2P9 RAB19 AOC1 FASTK ERLIN1 CUTC CFAP43 NKX2-3 TM9SF3 SLC25A28 LOC349160 GFRA4 TGM6 ZNF343 SNORD119 SNRPB MIR1292 NOP56 SNORD86 SNORD57 SNORA51
SNORD110 SNORD56 CPXM1 C20orf141 PCED1A TMEM239 DDRGK1 SLC4A11 FASTKD5 UBOX5-AS1 UBOX5 AVP OXT MRPS26 GNRH2 LAMB1 DLD CBLL1 SLC26A4-AS1 DUS4L PRKAR2B HBP1 ADISSP ENTPD7 COX15
OR2F1 OR2F2 LOC285889 LINC00244 RNF32 RNF32-DT RPL13AP17 RSBN1L CCDC146 ELAPOR2 DMTF1 PNPLA8 DNAJB9 THAP5 C7orf33 MS4A4A STK35 MNX1 CCDC71L MNX1-AS1 ZNF282 FAM110A ALDH18A1 LOC155060 LMBR1
PDIA4 PIK3CG TCF15 SRXN1 MS4A2 MRPL16 MIR3162 OR4D11 OSBP OR4D9 TCN1 GALNT11 GLYATL1 GLYATL2 KCNH8 GLYAT MIR153-2 R3HCC1L MIR1287 MIR4685 HPS1 CNNM1 GOT1 LINC01004 LHFPL3-AS1
LHFPL3-AS2 KMT2E-AS1 OR10V1 PATL1 BTRC KMT2E ST7-AS1 ST7-OT3 ST7-OT4 CAPZA2 HIPK2 WNT2 ASZ1 STX1A DNAJC30 MIR4284 BUD23 LOC727924 PRSS2 CPN1 STAG3L1 TRIM74 TRIM73 CASTOR2 SLC43A3
EFCAB10 NSUN5P1 HYAL6P HYAL4 TMEM229A NCF1C RINT1 ANKRD7 UPK3B NDUFA5 LMOD2 ASB15 TAS2R16 SPAM1 FEZF1 FEZF1-AS1 DLG2 MIR4474 PAXIP1 PAXIP1-AS2 HTR5A CHRM2 STN1 RFC2 ATG9B
PKD2L1 HSPA12B CPA4 ZC3HC1 SLC13A4 LINC02903 CFAP69 LEP DNAJB6 DYNC2I1 APTR NUB1 YWHAG SSC4D GSAP XRCC2 LINC01000 DTX2P1-UPK3BP1-PMS2P11 PDLIM1 DGKI DNMBP-AS1 MIR491 ADAM33 LZTS3 ITPA
VPS16 BCAP29 STMN4 GPR22 UBE3C SLC26A4 TOMM34 INA PCGF6 IFNA16 ST7-AS2 GCC1 FSCN3 PAX4 ARF5 BRAF LRRC4 ZNF767P SND1-IT1 CAV2 CAV1 MIR129-1 MIR593 ZNF800 MIR592
CSNK2A1 CNTF ZFP91 ZFP91-CNTF CNOT4 CBLIF OR4D10 GTPBP10 LOC154872 NT5C2 PCDHA11 PYROXD2 NOLC1 PPRC1 LDB1 MPEG1 DTX4 FAM111B FAM111A CDHR3 PITX3 ELOVL3 OR10V2P STX3 PIP
TAS2R39 TPK1 MIR146B KCNV1 PIGN CFTR AP4M1 WASL PMS2P5 STAG3L2 GTF2IRD2B RCC1L PMS2P3 SPDYE5 POM121C IQUB ATP5MF CPSF4 ATP5MF-PTCD1 RNF148 RNF133 SLC26A3 SLC13A1 ATXN7L1 CALHM3
NEURL1 SRPK2 WNT16 MDFIC SH3PXD2A-AS1 TAF5 MIR1307 ATP5MK MIR548F4 SNORA8 SNORA1 SNORA32 SNORA18 MIR1304 SNORA40 TAF1D SCARNA9 SNORA25 SNORD6 SNORD5 CPED1 ING3 CCL26 AGAP3 HSPB1
RHBDD2 MIR4651 SNORA14A TMEM120A POR CCL24 MDH2 ACTR3B STYXL1 DEFB125 PTPN12 DEFB126 CUL1 CDK5 SLC4A2 MBD2 ABCC2 PRKCA DNAAF9 ATRN TGM3 SIGLEC1 IDH3B EBF4 TSPAN12
HIP1 FKBP1A NOM1 RAD21L1 SDCBP2-AS1 FKBP1A-SDCBP2 SDCBP2 NSFL1C SIRPD SIRPB2 COG5 NRSN2 RPEL1 TRIB3 RBCK1 SLC52A3 OR1S1 OR1S2 OR9Q2 OR10Q1 OR10W1 LPXN OR9I1 OR6Q1 OR5B21
OR5B3 OR5B2 OR5B12 OR5B17 ZP3 SYPL1 OR5A2 OR5AN1 OR5A1 CTTNBP2 LOC283194 ADAM22 AS3MT CYP17A1 GOLGA7B BKGD MARVELD1 ACTR1A GALNTL5 CRTAC1 TES ANKRD2 C10orf62 PAX2 UBTD1
GPR85 SMIM30 DEFB129 ARMH3 DEFB128 TMEM168 ATP6V0E2 LSMEM1 DEFB132 MIR3666 ZCCHC3 C20orf96 NFKB2 PSD FBXL15 C10orf95-AS1 SLC68A1 C10orf95 CUEDC2 POT1 TMEM74B PARP12 LAMB4 GTF2I NCAPG2
PTPRZ1 CLIP2 FRAT1 FRAT2 CEP295 EIF3IP1 TBC1D20 IFRD1 DMXL1 SEMA3D KRT85 LINC-PINT DNMBP PIK3AP1 PTPRA OR4D6 SP8 OR8U8 GARIN1A KCP LOC100130705 ATP6V1F RNA5SP244 MIR183 MIR182
MIR96 SMKR1 UBE2H IRF5 CALU OPN1SW CCDC136 NRF1 LRGUK SNPH PSMF1 SOX12 ARMC10 SCRT2 MAB21L2 DEUP1 BORCS7-ASMT BORCS7 CUL3 SND1 GPR37 CNNM2 AVPI1 SUFU MORN4
PI4K2A EXOSC1 PGAM1 HOGA1 ZDHHC16 ATP6V0E2-AS1 ZNF862 MTAP TBXAS1 MMS19 GTF2IRD2 NCF1 NAPEPLD RPL19P12 AASS ARHGAP19 VEZT SLIT1-AS1 SEMA3A MIR93 MIR106B MIR25 TSPAN33 SMO LOC407835
TPI1P2 TNPO3 CALB2 LOC100506585 RBM28 IMPDH1 PRRT4 SEMA3E HILPDA MGC27345 KMT2C CADPS2 TMC2 IFNA17 C20orf202 SNTG1 LRRC17 OR9Q1 PPP1R3A GBF1 SFRP5 ZFYVE27 ORAI2 FDPSP2 NAMPT
PCDHA10 LOC100630923 PRKRIP1 ARL3 SFXN2 CHCHD3 STRIP2 MKLN1 FLNC AHCYL2 NUP205 ANGPT4 FOXP2 ITGB8 FZD4 OR7E2P DTX2 PCDHA2 PCDHA3 PCDHA1 PCDHA6 PCDHA7 PCDHA4 PCDHA5 PCDHA9
PCDHA8 TRIM8 PIPSL SLC35G1 ZNF277 IFNA5 FBXL13 METTL2B SAMTOR GSTO2 IFNA4 MCM7 RBM33 EZH2 SEC61A2 DHTKD1 NUDT5 ARHGEF35 WASHC2C CYP2C8 AGAP4 FRA10AC1 PLCE1-AS1 ST7 KCND2
TLL2 CYP26A1 HHEX TBC1D12 CYP26C1 CEP55 SMCO4 RRP12 LOC100506368 DEFB127 IFNA14 WBP1L TFEC EPHA1-AS1 CA10 KLHL9 UPF2 CUX1 NOC3L CACNA2D1 ANO10 HELLS EXOC6 HACD4 LGI1
LOXL4 IFNA21 IFNA6 IFNA13 IFNA2 CALML5 UCN3 CALML3 TUBAL3 NET1 PFKFB3 CDC123 FGD6 NOS3 LINC00710 SFTA1P CELF2-AS2 CYP2C19 IFNB1 LOC100130964 ANKRD16 IL15RA IFNW1 GARIN1B PRKCQ-AS1
PRKCQ LSM8 VIPR2 AKR1C8 PROSER2-AS1 PCLO ECHDC3 CFAP46 CYP2C9 REXO6P CYP2C18 FAM3C RBP4 FFAR4 ZNF185 ARHGAP19-SLIT1 MIR5090 MIR4467 ALKBH4 LRWD1 POLR2J FBH1 GDI2 TASOR2 MIR3155B
MIR3155A IFNA22P PDE6C ITIH2 KIN ATP5F1C IFT22 PROSER2 RELN USP6NL CHL1 AKR1C1 EXOC4 PRKAG2 SH3PXD2A HYDIN RBM17 AKR1C2 ITIH5 GATA3-AS1 LOC399715 TAF3 LINC00705 MANCR PITRM1-AS1
MET TCAF1 KIF11 IDO1 IDE PLPP5 ADAM18 LOC154761 SFMBT2 IFNA8 STAR LSM1 BAG4 GATA3 IFNA1 EIF4EBP1 ASH2L LETM2 AKR1E2 MIR31 ADAM2 ADRB3 DDHD2 AKR1C4 TM2D2
HTRA4 TCIM ADAM32 NRCAM IFNE GOT1L1 SRRM3 ZNF703 LOC728024 PITRM1 SFRP1 PLEKHA2 IL2RA NSD3 LCE1E PLPBP ERLIN2 LINC03042 TACC1 KLF6 LINC00700 SHLD2P1 MYOF PATJ RAB11FIP1
RBMS3 BRF2 MIR5692A1 LCE1D SH2B2 DIP2C-AS1 MIR5699 LINC00707 AKR1C6P ADGRA2 PFKP ADARB2-AS1 LINC00200 IDI1 IDI2-AS1 IDI2 GTPBP4 LARP4B ZNF385D LOC100289561 CSMD1 MTRNR2L6 MIR4285 SPDYE6 GUCY1A2
AKR1C3 ABCB5 PLCE1 SCAP ITPRIP PLGRKT CALHM1 KCNU1 LRRN3 FAM185A TMEM178B ZMYND11 FUT4 ADAM9 ENTPD1-AS1 SORCS3 ZAN UGT2B28 FAM86B1 MGAT4C PRSS1 WDR37 SCAPER FOCAD CELF2
ATG10 FANK1

Gene list: NCIH322
